Pathway Commons Protein-Protein Interactions
Organism: Homo sapiens
Source: Harmonizome
Protein-protein interactions from low-throughput or high-throughput studies aggregated by Pathway Commons from the following databases: Reactome, NCI Pathways, PhosphoSite, HumanCyc, HPRD, PANTHER, DIP, BioGRID, IntAct, BIND, Transfac, MiRTarBase, Drugbank, Recon X, Comparative Toxicogenomics Database, and KEGG

ZNF675: HTT, LMO4, SUMO3, TRAF6, UBC
  zinc finger protein 675.  (NCBI Entrez Gene Database, 171392)
SLC50A1: CREB3, ELAVL1, PKM, TRPV2
  solute carrier family 50 (sugar efflux transporter), member 1.  (NCBI Entrez Gene Database, 55974)
KRTAP10-7: APP
  keratin associated protein 10-7.  (NCBI Entrez Gene Database, 386675)
BRD9: MTOR, SUMO2
  bromodomain containing 9.  (NCBI Entrez Gene Database, 65980)
RD3L: WRAP73
  retinal degeneration 3-like.  (NCBI Entrez Gene Database, 647286)
SLC25A38: EMG1, NOL12, ZSCAN16
  solute carrier family 25, member 38. This gene is a member of the mitochondrial carrier family. The encoded protein is required during erythropoiesis and is important for the biosynthesis of heme. Mutations in this gene are the cause of autosomal congenital sideroblastic anemia.[provided by RefSeq, Mar 2010] (NCBI Entrez Gene Database, 54977)
KLHL31: CDC37
  kelch-like family member 31.  (NCBI Entrez Gene Database, 401265)
CANT1: NRF1, UBD
  calcium activated nucleotidase 1. This protein encoded by this gene belongs to the apyrase family. It functions as a calcium-dependent nucleotidase with a preference for UDP. Mutations in this gene are associated with Desbuquois dysplasia with hand anomalies. Alternatively spliced transcript variants have been noted for this gene.[provided by RefSeq, Mar 2010] (NCBI Entrez Gene Database, 124583)
KLHDC1: NUDC, NUDCD3
  kelch domain containing 1.  (NCBI Entrez Gene Database, 122773)
ANKS6: APP, PARP2
  ankyrin repeat and sterile alpha motif domain containing 6.  (NCBI Entrez Gene Database, 203286)
RAB6C: ILF2, MTARC1, UBC
  RAB6C, member RAS oncogene family.  (NCBI Entrez Gene Database, 84084)
PXDNL: CUL3, UBC
  peroxidasin-like.  (NCBI Entrez Gene Database, 137902)
QRSL1: GATC, HNF4A, KRT8, MICAL1, PPBP, XRCC6
  glutaminyl-tRNA synthase (glutamine-hydrolyzing)-like 1.  (NCBI Entrez Gene Database, 55278)
PITPNM2: CPNE1, CPNE4, PTK2B
  phosphatidylinositol transfer protein, membrane-associated 2. PITPNM2 belongs to a family of membrane-associated phosphatidylinositol transfer domain-containing proteins that share homology with the Drosophila retinal degeneration B (rdgB) protein (Ocaka et al., 2005 [PubMed 15627748]).[supplied by OMIM, Mar 2008] (NCBI Entrez Gene Database, 57605)
TMEM132A: GSK3B, HSPA5, MEGF10, UBC
  transmembrane protein 132A. This gene encodes a protein that is highly similar to the rat Grp78-binding protein (GBP). Alternatively spliced transcript variants encoding different isoforms have been described. [provided by RefSeq, Jul 2008] (NCBI Entrez Gene Database, 54972)
KLHL34: HSP90AA1, HSP90AB1, NUDC, NUDCD3
  kelch-like family member 34.  (NCBI Entrez Gene Database, 257240)
GOLGA8J: UBC
  golgin A8 family, member J.  (NCBI Entrez Gene Database, 653073)
ABHD17B: HNF4A, UBC
  abhydrolase domain containing 17B.  (NCBI Entrez Gene Database, 51104)
SLC37A3: FOXJ1, ZNF177
  solute carrier family 37, member 3.  (NCBI Entrez Gene Database, 84255)
TRIML1: APP, MNAT1, RBCK1, USP5
  tripartite motif family-like 1.  (NCBI Entrez Gene Database, 339976)
KPNA7: H1-2
  karyopherin alpha 7 (importin alpha 8).  (NCBI Entrez Gene Database, 402569)
ARL5B: SMAD4, UBC
  ADP-ribosylation factor-like 5B. ARL5B (ARL8) belongs to a family of proteins that are structurally similar to ADP-ribosylation factors (ARFs; see MIM 103180). ARLs and ARFs are part of the RAS superfamily of regulatory GTPases.[supplied by OMIM, Nov 2010] (NCBI Entrez Gene Database, 221079)
GTDC1: APP
  glycosyltransferase-like domain containing 1.  (NCBI Entrez Gene Database, 79712)
ZNF691: HAP1, UBC
  zinc finger protein 691.  (NCBI Entrez Gene Database, 51058)
SRFBP1: NRF1, SLC2A4, SRF, UBC
  serum response factor binding protein 1.  (NCBI Entrez Gene Database, 153443)
ZBTB12: HRAS, RAP1GAP
  zinc finger and BTB domain containing 12.  (NCBI Entrez Gene Database, 221527)
SLC17A2: HNF1A, HNF4A, UBC
  solute carrier family 17, member 2.  (NCBI Entrez Gene Database, 10246)
TSPAN17: HACD3
  tetraspanin 17. This gene encodes a member of the transmembrane 4 superfamily. It is characterized by four tetraspanin transmembrane segments. The function of this gene has not yet been determined. [provided by RefSeq, Mar 2014] (NCBI Entrez Gene Database, 26262)
MYO19: HNF4A, UBC, UBD
  myosin XIX.  (NCBI Entrez Gene Database, 80179)
ZSCAN26: LRRK2, LSM7
  zinc finger and SCAN domain containing 26.  (NCBI Entrez Gene Database, 7741)
